Organism: Mus musculus
Source: Gene Ontology annotations
Aspect: biological process
Further genes annotated only to more specific terms: 3191
Evidence codes: IDA direct assay; IEA electronic annotation; ISO sequence orthology; ISS sequence or structural similarity

Genes annotated directly (3):
- Med1 (mediator complex subunit 1): involved in, ISS; IEA; ISO
- Mitf (melanogenesis associated transcription factor): involved in, IEA; ISO
- Wnt3a (WNT family member 3A): acts upstream of or within, IDA PMID:22665494

GO term: regulation of RNA biosynthetic process
Any process that modulates the frequency, rate or extent of RNA biosynthetic process.
Identifier: GO:2001141
Synonyms: regulation of RNA anabolism; regulation of RNA biosynthesis; regulation of RNA formation; regulation of RNA synthesis
Parent terms: is a regulation of macromolecule biosynthetic process; is a regulation of RNA metabolic process
Regulates: regulates RNA biosynthetic process
Child terms with annotated genes: regulation of DNA-templated transcription (3189); regulation of termination of DNA-templated transcription (9); regulation of single stranded viral RNA replication via double stranded DNA intermediate (9); negative regulation of RNA biosynthetic process (1372); positive regulation of RNA biosynthetic process (1762)
